GAD Gene-Disease Associations
Organism: Homo sapiens
Source: Harmonizome
Gene-disease associations curated from genetic association studies

cholesterol, ldl; bile acid synthesis: CYP7A1
  disease cluster belonging to disease group metabolic (Genetic Association Database)
fetal diseases; hemophilia a: CCND1
  disease cluster belonging to disease group unknown (Genetic Association Database)
hyper-igm syndrome can form oligomers and trigger cd40-mediated signals: CD40LG
  disease cluster belonging to disease group immune (Genetic Association Database)
arthritis, rheumatoid; lupus nephritis; nephritis sle; rheumatoid arthritis: NOS3
  disease cluster belonging to disease group immune (Genetic Association Database)
diabetes mellitus, type 2; diabetic nephropathies; kidney failure, chronic: CNDP1, CNDP2
  disease cluster belonging to disease group metabolic (Genetic Association Database)
bladder cancer; prostate cancer: NAT1, NAT2
  disease cluster belonging to disease group cancer (Genetic Association Database)
muscle testing: ACTN3, BCHE, IGF2, MSTN, MYLK
  disease cluster belonging to disease group aging (Genetic Association Database)
growth disorders; weight gain: PPARG
  disease cluster belonging to disease group unknown (Genetic Association Database)
adenoma; adrenal gland neoplasms; hyperparathyroidism; multiple endocrine neoplasia type 1; neuroendocrine tumors; pancreatic neoplasms: MEN1
  disease cluster belonging to disease group cancer (Genetic Association Database)
adenocarcinoma; exocrine pancreatic insufficiency; pancreatic neoplasms; pancreatitis, chronic: PRSS1
  disease cluster belonging to disease group cancer (Genetic Association Database)
cystic fibrosis; exocrine pancreatic insufficiency: CFTR
  disease cluster belonging to disease group other (Genetic Association Database)
abortion, spontaneous; activated protein c resistance; fetal growth retardation; intrauterine growth retardation; pre-eclampsia; pregnancy complications, hematologic: F5
  disease cluster belonging to disease group reproduction (Genetic Association Database)
respiratory distress syndrome, newborn: ABCA3, SFTPA1
esophageal neoplasms; neoplasms, second primary; oesophageal neoplasm: ALDH2, HLA-A, HLA-B
  disease cluster belonging to disease group cancer (Genetic Association Database)
adenocarcinoma; ovarian neoplasm; ovarian neoplasms: GSTM1, GSTT1
  disease cluster belonging to disease group cancer (Genetic Association Database)
diabetes, type 2; metabolic syndrome: USF1
  disease cluster belonging to disease group metabolic (Genetic Association Database)
atherosclerosis; myocardial infarction; recurrence: KIF6
  disease cluster belonging to disease group unknown (Genetic Association Database)
birth weight; hellp syndrome; pre-eclampsia: MTHFR
  disease cluster belonging to disease group unknown (Genetic Association Database)
arterial occlusive diseases; venous thrombosis: MTHFR
  disease cluster belonging to disease group cardiovascular (Genetic Association Database)
hepatitis c, chronic; lymphoma, non-hodgkin: TP53
  disease cluster belonging to disease group infection (Genetic Association Database)
lipids; height: PPARG
  disease cluster belonging to disease group metabolic (Genetic Association Database)
charcot-marie-tooth disease type 1b: MPZ
arrhythmias, cardiac; death, sudden, cardiac; heart failure; sudden cardiac death: RYR2
  disease cluster belonging to disease group cardiovascular (Genetic Association Database)
dementia, vascular; vascular diseases: APOE
  disease cluster belonging to disease group psych (Genetic Association Database)
obesity; diabetes: SERPINE1
  disease cluster belonging to disease group metabolic (Genetic Association Database)
childhood obesity: ADIPOQ
  disease cluster belonging to disease group metabolic (Genetic Association Database)
adenocarcinoma; barrett esophagus; esophageal neoplasms; gastroesophageal reflux; hyperplasia; metaplasia; precancerous conditions: APC
  disease cluster belonging to disease group cancer (Genetic Association Database)
birth weight; disorders: COMT
  disease cluster belonging to disease group unknown (Genetic Association Database)
astrocytoma; brain neoplasms; neoplasm invasiveness: TP53
  disease cluster belonging to disease group cancer (Genetic Association Database)
body mass (lean): TRHR
  disease cluster belonging to disease group metabolic (Genetic Association Database)
